Organism: Arabidopsis thaliana
Source: Gene Ontology annotations
Aspect: biological process
Evidence codes: IDA direct assay; IMP mutant phenotype; TAS traceable author statement

Genes annotated directly (3):
- ALMT9: acts upstream of or within, IMP PMID:18005230
- mSFC1 (Mitochondrial substrate carrier family protein): acts upstream of or within, IDA PMID:32329787
- TDT (tonoplast dicarboxylate transporter): acts upstream of or within, TAS PMID:12947042

Further genes annotated to more specific terms (11):
- ALMT1
- ALMT6
- AT1G18420
- AT1G25480
- AT1G68600
- DIC2 (dicarboxylate carrier 2)
- DIC3 (dicarboxylate carrier 3)
- DiT1 (dicarboxylate transporter 1)
- DIT2.1
- DiT2.2 (dicarboxylate transporter 2.2)
- UCP5 (uncoupling protein 5)

GO term: malate transport
The directed movement of malate into, out of or within a cell, or between cells, by means of some agent such as a transporter or pore.
Identifier: GO:0015743
Parent terms: is a C4-dicarboxylate transport
Child terms with annotated genes: malate transmembrane transport (12)
